Organism: Homo sapiens
Source: Enrichr library BioPlex 2017
Set type: proteins that physically interact with the named protein or belong to its complex
Resource: http://bioplex.hms.harvard.edu/

Genes (19):
- INSL5 (insulin like 5)
- TMEM25 (transmembrane protein 25)
- DEFA1 (defensin alpha 1)
- SCGB2A2 (secretoglobin family 2A member 2)
- DNAJC10 (DnaJ heat shock protein family (Hsp40) member C10)
- SLAMF1 (signaling lymphocytic activation molecule family member 1)
- SIAE (sialic acid acetylesterase)
- MMP26 (matrix metallopeptidase 26)
- PLAUR (plasminogen activator, urokinase receptor)
- OS9 (OS9 endoplasmic reticulum lectin)
- VWCE (von Willebrand factor C and EGF domains)
- LYZL2 (lysozyme like 2)
- CRP (C-reactive protein)
- PSG1 (pregnancy specific beta-1-glycoprotein 1)
- GML (glycosylphosphatidylinositol anchored molecule like)
- PTPRK (protein tyrosine phosphatase receptor type K)
- NELL1 (neural EGFL like 1)
- GPHA2 (glycoprotein hormone subunit alpha 2)
- PLA2G10 (phospholipase A2 group X)

Set: LAMB2
